Organism: Homo sapiens
Source: Harmonizome dataset Pathway Commons Protein-Protein Interactions
Set type: interacting protein
Association: protein-protein associations from low-throughput or high-throughput protein-protein interaction data
Measurement: association by data aggregation

Genes (1095):
PABPC1, LMNA, MAPK14, MED4, MYL6, U2AF1, KIFBP, RAB11FIP5, SNRNP40, ACOX1, RRBP1, RPL35A, ARHGEF11, NPM1, CALCOCO2, LEO1, COPRS, KRT16, CDC23, SF3A3, SF3B3, CLTA, TUBGCP2, ARHGEF6, RPSA,
XPO1, APOB, CTTN, RAD18, PIK3R4, APP, SRP9, CREBBP, GATAD2B, ZNF326, PICALM, HNRNPK, SURF4, RPS17, PSMA2, SCYL2, CKAP5, RPLP1, EPHA2, YBX3, HSP90B1, EBNA1BP2, RPL23A, RPL27, YES1,
CLNS1A, MLH1, H1-2, PRKCD, H2AX, PDHB, COPA, SPIN1, GEMIN4, RFC5, SERPINB12, HSPH1, BUB1, MYBBP1A, EIF4G1, EEF2, HSPD1, ATP2A2, HNRNPUL1, AP3B2, CAT, DDX1, HDAC1, EXOC4, H1-10,
EIF3I, SMARCA4, KRT9, CSNK1G2, ENAH, FEN1, TMED2, RPS6KA1, KRT73, RPN1, CDK2, RPS7, EEF1A1, NCAPD2, ACIN1, RBM17, FASN, PRP4K, PSMD2, COPS3, AIMP1, MNAT1, SRPK2, CDK7, DDX23,
EXOSC6, CAND1, CCNB2, IQGAP1, NONO, RUVBL1, TUFM, PRDX1, PTBP1, CHD1L, DCTN1, EIF3G, JUN, LUC7L2, EIF4A3, TOLLIP, EIF3C, ARID1A, CCT6A, POLR1A, EIF2AK4, TRIP12, PFKM, ARHGAP17, ILK,
AFG2A, STRAP, HSPA5, KRT13, CSNK1A1, IPO9, PKN2, ERH, BRIX1, POLR2E, SPR, FARSB, MORF4L2, STAU1, COPB1, H1-1, PDLIM7, TBKBP1, DOCK1, PRKCA, NUP155, WDR18, PSMC4, HNRNPA3, CLIC1,
PPM1A, RPS4X, SNRPB2, POLR1C, STK38, PRKRA, MARK3, DNM2, STIP1, ACTG2, CKS2, CAMK2D, SAG, PNN, TFG, UBB, COL8A1, MAP2K2, ABCF3, MSH2, LARP4B, TRIP13, EPHA5, COPG2, GATAD2A,
TIAL1, EZR, XRCC5, RPS24, EEF1D, AURKB, IGF2BP1, PDPK1, AP2A2, USP39, CUL1, CDKN1A, HSPA4, EEFSEC, PHKA2, CHD3, RPL37A, PAK1, TCOF1, MSH6, ARHGEF1, RFC2, CFL1, TMED9, VPS33B,
RBMX, RPL28, TYK2, KMT2D, VRK1, PUM2, NR2C2, EIF3F, PSMA4, TARDBP, PRKDC, EXOC3, RASSF3, PSMD11, MTA2, E2F2, CCT3, PPIA, YWHAG, TGM3, AP3D1, PWP1, PABPC3, PHB1, IARS1,
SRP14, DHX8, RPS5, DOCK2, SMCHD1, KCNAB1, ARF5, RPL13A, HCK, DIAPH3, CSTF3, NSUN5, ARCN1, SMARCB1, PDIA4, H2BC17, PRPF19, CKS1B, API5, PSMC1, SRSF7, RPS8, UPF1, RPLP0, CSN2,
LRP11, PSMD4, USP48, SNUPN, CAMK2B, SMARCAD1, ARHGEF12, PRKAA2, HNRNPD, LAMB2, DARS1, LIMS1, KRT7, DNAJA1, ULK3, DDX19A, DGKZ, NIBAN2, KRT19, RPL8, XRCC6, CDC27, IFRD1, MTOR, HSPA12A,
SAV1, EPRS1, SRRM1, CLTC, PTK2, MBD3, CAMKK2, ETF1, CDK12, DDX17, HNRNPH1, SNRPD3, GTF3C1, CKAP4, HSPB1, ATP5F1B, NEK9, DSG1, OXSR1, ZRANB2, PPP1CA, FUS, ALB, SEPTIN7, HDAC6,
SMARCD1, KPNB1, TFDP1, UNC45A, SIK3, PLK1, RPS16, HEBP1, CAVIN1, HNRNPF, E2F3, MTREX, AP1B1, FBXO22, CHD4, IPO5, RPS27, KRT15, NUAK1, ACOT8, ACACA, KRT6B, EHD4, CPNE3, TUBA1A,
AP2M1, IKBKE, SLK, PRKAA1, EIF2S1, CPSF7, RPS15A, MAP1S, CABLES2, GOLGB1, YWHAE, CPSF4, DDX46, ACTBL2, TUBA3C, STK4, AZI2, RBM10, MYO1C, SMC4, PHKG2, FIP1L1, ITGB4, JUP, ANXA2,
TRPV4, MAP3K14, EPHA7, PLRG1, PFKFB3, TUBA8, ABCD3, RPS10, IPO7, RPL30, YWHAZ, EHD1, ALYREF, QARS, SNRPD1, CAMK2G, SMARCC2, TUBA1C, RAN, RPL10A, HNRNPA1, SART1, RPL26, UCHL5, RIF1,
RASSF1, SETX, DEPDC7, RPL7, RPL5, RPL3, LRRC40, ADNP, UPF2, RPL22, NSUN2, TCP1, GTPBP4, RPS21, LYAR, SRSF11, NOP56, RPL27A, ACTC1, ACTN4, RASSF5, NACC1, MOV10, CCNA2, FGR,
GTF2I, MARK2, NBN, TRRAP, RPL19, NLK, AIMP2, SMARCA5, PRPF4, TOP1, RUVBL2, MARK4, CLTB, BOLA2, ACTL6A, EEF1A2, MET, EIF4G2, CCNE1, FYN, COPS6, RASSF2, DDOST, EIF3D, RASSF4,
MATR3, UBE2M, ELAVL1, PDE4D, PRKACA, CHMP2A, TAOK1, PIGK, RPS14, YWHAB, EIF3A, BCAP31, RBL1, PSMC2, CTNND1, FARSA, METTL13, KRT77, RPS20, TBK1, ROCK2, MAP3K7, CAMK1D, CSE1L, STK16,
RPS6KB2, PRKAB2, BUB1B, NUCLEOLIN, LIMA1, INSR, HSPA8, CALR, PAK5, MAP4K2, HDLBP, UBA52, CDT1, SF3B1, HACD3, YBX1, UBR5, PPM1B, CNOT1, STAT1, RBM45, FLNA, RFC3, CLP1, CDK18,
PPARA, TSG101, ASAH1, KRT8, GRWD1, EIF2AK2, INTS13, CAPRIN1, RPL23, DCD, RPS6, GSPT1, SUGT1, CCNE2, HSP90AB1, ANXA1, DYNC1I2, P4HB, VAPA, DDX39A, PARVA, MARK1, INTS1, SMC3, EPHB2,
RPS3A, NOP10, CDC73, SRP19, CAPG, DDB1, FTSJ3, PRKCG, DDX21, RBM15, IGF2BP3, ATRX, PKN1, RPL13, ATM, ENO1, CDK13, RPS6KA4, RBBP5, PRPF40A, GNL3, RPL6, CCT5, EP300, VPS35,
SERBP1, CTPS1, KTN1, DDX20, SNRNP200, DDX41, KRT4, POGZ, NCOR1, SSB, TEC, PCF11, CDC16, AFDN, TANK, TLN1, HNRNPL, ARRB2, PABPC4, MLEC, DHX30, RPS13, C2CD5, NIP7, KPNA2,
RPS18, PARVB, POLD1, CCND3, HDAC2, PLEC, RPL10, GNA14, BLK, VIM, TWF1, CSNK1G1, ANAPC1, CCT7, SYMPK, POLE, EEF1G, KHDRBS1, HSPA1B, KIF27, NR2F2, UTRN, YY1, PIM1, HNRNPC,
AP2B1, CCND2, RPA1, TP53BP1, WAPL, RPL18A, BRD8, EPPK1, LRRC47, PSMC5, ANP32A, STAG1, MAP3K1, KPNA1, RAD21, SRSF2, EPS8L2, DDX5, AP3B1, RING1, EIF3H, UBC, SNW1, EXOSC10, SFPQ,
BLM, H4C6, FES, NEDD4L, LARP1, PRKAB1, PARP4, PPP1CC, ARG1, RPL11, NCAPH, CCND1, STK33, RANGAP1, ARHGAP21, FUBP1, ALDH3A2, TUBA3E, SACK1H, POLR2A, KRT17, RPL17, PUF60, BSN, SIK2,
SMARCE1, EIF2S2, HNRNPR, CDK9, TUBB, ILF3, ARRB1, PRMT1, DYNLL1, BZW2, ARPC5L, HRNR, BAZ1A, SEH1L, FLII, EPHB1, ARF4, CDKN2AIP, SPINDOC, IK, RPN2, NAP1L1, SEC23B, DIAPH1, CTNNA1,
LRWD1, PSMD13, SGPL1, TPR, LGALS3BP, STK3, AAK1, WDR77, GAK, NEB, CSNK2A1, KIR3DL1, HLTF, PSMB1, S100A9, CPSF3, FBL, SDHA, CDK1, TMEM94, IDS, U2AF2, HNRNPA2B1, TBL1XR1, HNRNPA0,
DMAP1, SND1, MAGED2, RPS9, PRKCSH, KARS1, UBA5, CPSF2, CALM1, CENPF, HNRNPU, HSP90AA1, EXOC1, ZNF638, RPL18, AHNAK, PKM, CSNK1A1L, XRN2, DHX15, RBM14, CDKN1B, CHEK1, CAD, SMC2,
HELLS, HTATSF1, DDX39B, HSPA9, DIDO1, EXOC5, HBS1L, NCAPG, TUBB4A, PRKAG2, ORC3, NQO2, TUBB2A, VCP, ARHGEF2, NAA10, LYN, EXOC7, AP2A1, TUBB4B, FLG2, PABPN1, TRUB1, MCM3, NOLC1,
PBRM1, NIPBL, COPS5, COPE, RARS1, RPL31, SRSF5, ARFGEF2, RPS26, APBB1IP, RNF2, DSC1, PPL, SRSF3, DYNC1H1, DDX3X, INTS12, KRT18, YTHDC2, COPB2, RPL4, NFIC, H2AC21, CHD7, RB1,
AFG2B, MAPK15, DNAJC13, NDC80, PRKAG1, UBL4A, TTN, CCT8, CPNE1, MYO15B, WDR5, EPB41L3, SHROOM3, CDKN3, AURKA, BUB3, SEC31B, THRAP3, PELP1, EIF4B, FERMT1, MAPK8, PSMB4, CAMK2A, TTK,
E2F1, PSMD3, SRP54, ARAP1, GTF3C3, EWSR1, RACGAP1, DDX42, ECPAS, OLA1, GYS1, BCLAF1, TAF12, GPRC5A, TOX4, MORF4L1, KRT14, CABLES1, PPP2R1B, RPLP2, FANCI, SRP72, EIF2S3, POTEKP, SPIN3,
BCAS2, HSD17B4, MAPK1, GANAB, HNRNPM, KIF21A, RPS23, CDC37, KDM1A, BTAF1, C1QBP, RALY, ZNF346, S100A8, DCTN2, FYTTD1, SHOC2, RIOK1, ANXA7, RBBP7, SRP68, SPTAN1, HSPA1L, CCNC, SRSF1,
ORC2, GSK3B, RTCB, RBL2, EGFR, RAE1, CSNK1G3, GEMIN5, TUBA4A, EXOC2, SKP2, ACTR2, CSNK1D, MAP3K11, PCBP2, SDC3, RBM39, EIF3L, GULP1, NUF2, RPL24, SMN2, ATR, CHERP, ARR3,
DHX9, SYK, ABL2, COPG1, DGKE, HIP1R, BZW1, GCN1, SEPTIN9, HNRNPAB, KLB, DCLK3, SF3B4, TUBA1B, STAU2, YWHAH, TRIM28, FLNB, PAK4, TNPO1, BMP2K, RPS29, CAPZA1, DLST, NUDC,
RPL36, CCNB1, RPS28, FIBP, ATF1, NOP2, LYZ, AGRN, AQR, DST, LBR, SNRNP70, POLR1F, KRT6A, MAP2K7, HNRNPH2, DICER1, RPS12, RPL7A, ERC1, RPS3, BCL7C, CUL5, RPL15, TAF9,
PRPF6, DYNC1LI2, DDR1, CHD8, TAB1, EPHB4, PPP2R1A, TMPO, ACTB, U2SURP, RPS19, TARBP2, DYNC1LI1, GTF3C4, TMED10, ABL1, EIF3E, SGK1, RPL35, SRRM2, GLUD1, KRT10, CCT4, EDC4, NELFB,
HSPA6, TMOD3, DKC1, PSMC3, PDCD6IP, MAP2K3, NR2F6, RPS2, DPF2, GSN, WIZ, PFKP, THOC2, SUB1, MARS1, SMC1A, POLR1B, CCDC124, SNRPA1, XPO6, LIN9, THOC1, TRAP1, YWHAQ, GMNN,
RFC4, WDR26, DNM1L, NKTR, EPHB3, NELFCD, CSNK1E, RPL21, SUPV3L1, RCOR1, CDC5L, CHLSN, CAPN1, DRG1, FER, RPL12, PSMA6, KIF11, SKP1, KCTD17, RACK1, DNAJC10, HNRNPUL2, DDX19B, NOP53,
PKP3, UBE2Q1, PIK3C2A, PSMD1, CDK5, TUBG1, GTF3C2, WDR33, GSK3A, ABCF1, KRT1, SRPK1, MVP, SRSF6, PHGDH, PRMT5, TUBB3, VASP, GAPDH, G3BP2, ILF2, PSMA7, ACTR1A, HMGB1, KIF2C,
MDN1, SPTBN1, CHUK, SNRPD2, CPSF1, EIF5B, MRE11, ANLN, CSK, KRT2, SMARCC1, GOLGA2, NOC3L, TNK1, CDK4, KIF4A, MOB1A, FAM120A, PPP1R12A, CDC20, IGF1R, MYOCD, SQSTM1, TNK2, PURA,
EIF4A1, CCNT1, KRT80, MYH9, KRT78, DSP, YBEY, PAXIP1, MAPK3, RPL14, CDKN1C, CCNJ, RPS6KA3, SF3B2, LARS1, NAT10, ETV6, ATP5F1A, BABAM1, KTI12, MYH10, PSMC6, MLKL, RAD50, KRT5,
RPS6KA6, NCOR2, PRPF8, NUP37, PTK2B, SNRPE, INTS3, TUBB1, HIRA, MELK, TUBGCP3, LDLRAP1, SF3A1, DBN1, PSMD12, WEE1, RPS25, EIF3B, NSF, SYNCRIP, FHOD1, EIF6, TFCP2, EFTUD2, TNIK,
CCT2, MAP1B, DLAT, RBM4, GSDME, SRC, SMARCA2, CAPZA2, CDK5R1, RPS11, HNRNPDL, MAP3K2, STK10, HNRNPCL1, NUP153, MAD1L1, NUMA1, UBE2N, EEA1, RANBP2

Gene list: CDK3
cyclin-dependent kinase 3. This gene encodes a member of the cyclin-dependent protein kinase family. The protein promotes entry into S phase, in part by activating members of the E2F family of transcription factors. The protein also associates with cyclin C and phosphorylates the retinoblastoma 1 protein to promote exit from G0. [provided by RefSeq, Jul 2008] (NCBI Entrez Gene Database, 1018)
Link: http://www.ncbi.nlm.nih.gov/gene/1018
